F2RL1 (F2R like trypsin receptor 1)
Homo sapiens, GTRD 20.06

Method: at least one ChIP-seq meta-cluster of the factor in the promoter, -1000 to +100 bp from the transcription start site

Bound genes (8):
- ENSG00000230021
- ENSG00000249780
- ENSG00000263963
- MT-TH (mitochondrially encoded tRNA histidine)
- MT-TL2 (mitochondrially encoded tRNA leucine 2 (CUN))
- MT-TS2 (mitochondrially encoded tRNA serine 2 (AGU/C))
- MTCO3P12 (MT-CO3 pseudogene 12)
- MTND5P11 (MT-ND5 pseudogene 11)
